Organism: Homo sapiens
Source: miEAA, GO Annotations indirect mature

microRNAs (55):
hsa-miR-106a-5p, hsa-miR-106b-3p, hsa-miR-106b-5p, hsa-miR-1277-5p, hsa-miR-17-5p, hsa-miR-190a-3p, hsa-miR-20a-5p, hsa-miR-20b-5p, hsa-miR-214-3p, hsa-miR-26b-5p, hsa-miR-3153, hsa-miR-3191-5p, hsa-miR-335-5p, hsa-miR-342-5p, hsa-miR-3609, hsa-miR-3664-5p, hsa-miR-3924, hsa-miR-412-3p, hsa-miR-4263, hsa-miR-4463, hsa-miR-450a-1-3p, hsa-miR-4651, hsa-miR-4664-5p, hsa-miR-4743-3p, hsa-miR-4768-5p,
hsa-miR-4778-5p, hsa-miR-4799-5p, hsa-miR-5011-5p, hsa-miR-505-3p, hsa-miR-519d-3p, hsa-miR-526b-3p, hsa-miR-548ah-5p, hsa-miR-576-5p, hsa-miR-608, hsa-miR-6728-3p, hsa-miR-6733-5p, hsa-miR-6737-5p, hsa-miR-6739-5p, hsa-miR-6740-3p, hsa-miR-6747-5p, hsa-miR-6754-3p, hsa-miR-6756-5p, hsa-miR-6766-5p, hsa-miR-6809-3p, hsa-miR-6812-5p, hsa-miR-6817-3p, hsa-miR-6819-5p, hsa-miR-6833-3p, hsa-miR-6837-3p, hsa-miR-6845-3p,
hsa-miR-6873-3p, hsa-miR-7110-3p, hsa-miR-7155-5p, hsa-miR-93-5p, hsa-miR-942-5p

microRNA set: positive regulation of bone mineralization involved in bone maturation (GO:1900159)
